IGF2BP2
Homo sapiens, miEAA, NPInter mature

microRNAs (5):
hsa-miR-10b-3p, hsa-miR-125a-3p, hsa-miR-331-3p, hsa-miR-615-3p, hsa-miR-877-3p
